Organism: Homo sapiens
Source: miEAA, GO Annotations indirect mature

microRNAs (1):
hsa-miR-335-5p

microRNA set: peptidyl-lysine demalonylation (GO:0036047)
